Rheb
Mus musculus, miEAA, miRTarBase mature

microRNAs (12):
- mmu-miR-155-5p
- mmu-miR-298-5p
- mmu-miR-449b
- mmu-miR-1a-3p
- mmu-miR-3102-5p
- mmu-miR-709
- mmu-miR-323-5p
- mmu-miR-34c-5p
- mmu-miR-34a-5p
- mmu-miR-34b-5p
- mmu-miR-449a-5p
- mmu-miR-449c-5p
